# L-dopa decarboxylase activity

Organism: Rattus norvegicus
Source: Gene Ontology annotations
Aspect: molecular function
Evidence codes: EXP inferred from experiment; IEA electronic annotation; ISO sequence orthology

Catalysis of the reaction: L-dopa + H+ = CO2 + dopamine.

Genes annotated directly (1):
- Ddc (dopa decarboxylase): enables, EXP PMID:11358515; EXP PMID:8889823; IEA; ISO

Identifier: GO:0036468
Synonyms: 4-dihydroxyl-L-phenylalanine decarboxylase activity; DDC activity
Parent terms: is a aromatic-L-amino-acid decarboxylase activity
